positive regulation of mitotic metaphase/anaphase transition
Candida tropicalis MYA-3404, Gene Ontology annotations

Any process that activates or increases the frequency, rate or extent of the cell cycle process in which a cell progresses from metaphase to anaphase during mitosis, triggered by the activation of the anaphase promoting complex by Cdc20/Sleepy homolog which results in the degradation of Securin.

Identifier: GO:0045842
Synonyms: up regulation of mitotic metaphase/anaphase transition; up-regulation of mitotic metaphase/anaphase transition; upregulation of mitotic metaphase/anaphase transition
Parent terms: is a regulation of mitotic metaphase/anaphase transition; is a positive regulation of mitotic nuclear division; is a positive regulation of mitotic sister chromatid separation; is a positive regulation of mitotic cell cycle phase transition; is a positive regulation of metaphase/anaphase transition of cell cycle
Regulates: positively regulates metaphase/anaphase transition of mitotic cell cycle
Aspect: biological process
Evidence codes: IEA electronic annotation

Genes annotated directly (1):
- MMS21 (SUMO ligase): acts upstream of or within, IEA
